eggshell formation
Caenorhabditis elegans, Gene Ontology annotations

Construction of the eggshell, a product of the somatic follicle cell epithelium and a structure that supports the egg in a hostile environment, minimizing water loss whilst allowing gas exchanges essential for embryonic respiration.

Identifier: GO:0030703
Parent terms: is a developmental process involved in reproduction; is a anatomical structure formation involved in morphogenesis; part of oogenesis
Aspect: biological process
Evidence codes: IBA biological aspect of ancestor; IGI genetic interaction; IMP mutant phenotype; NAS non-traceable author statement

Genes annotated directly (20):
- C39D10.7 (Chitin-binding type-2 domain-containing protein): involved in, IBA
- cbd-1 (Chitin-binding domain protein cbd-1): involved in, IMP PMID:20971008; IBA
- chs-1 (Chitin synthase chs-1): involved in, IMP PMID:16098962; IMP PMID:20971008; IMP PMID:22908315
- cpg-1 (Chondroitin proteoglycan 1): involved in, NAS PMID:17913784; IGI with cpg-2 PMID:22908315; IBA
- cpg-2 (Chondroitin proteoglycan-2): involved in, NAS PMID:17913784; IGI with cpg-1 PMID:22908315; IBA
- cyp-31A2 (CYtochrome P450 family): involved in, IGI with cyp-31A3 PMID:19368796
- cyp-31A3 (CYtochrome P450 family): involved in, IGI with cyp-31A2 PMID:19368796
- egg-1 (LDL receptor repeat-containing protein egg-1): involved in, IGI with egg-2 PMID:20971008
- egg-2 (LDL receptor repeat-containing protein egg-2): involved in, IGI with egg-1 PMID:20971008
- egg-3 (Protein tyrosine phosphatase-like protein egg-3): involved in, IMP PMID:20971008
- egg-4 (Inactive protein-tyrosine phosphatase egg-4): involved in, IGI with egg-5 PMID:19879147
- egg-5 (Inactive protein-tyrosine phosphatase egg-5): involved in, IGI with egg-4 PMID:19879147
- emb-27 (Cell division cycle protein 16 homolog): involved in, IMP PMID:18765566
- emb-8 (NADPH--cytochrome P450 reductase): involved in, IMP PMID:19368796
- gna-2 (glucosamine-phosphate N-acetyltransferase): involved in, IMP PMID:20971008
- R02F2.4 (Chitin-binding type-2 domain-containing protein): involved in, IBA
- rab-11.1 (Ras-related protein rab-11.1): involved in, IMP PMID:18765566
- sep-1 (Separin homolog sep-1): involved in, IMP PMID:11728305; IMP PMID:19368796; IMP PMID:21878498
- spe-11 (Spermatocyte protein spe-11): involved in, IMP PMID:20971008
- ule-1 (Chitin-binding type-2 domain-containing protein): involved in, IBA
